Organism: Homo sapiens
Source: Probes & Drugs

Targets (16):
- GABRA6 (gamma-aminobutyric acid type A receptor subunit alpha6): positive allosteric modulator
- GABRA2 (gamma-aminobutyric acid type A receptor subunit alpha2): positive allosteric modulator
- GABRA1 (gamma-aminobutyric acid type A receptor subunit alpha1): positive allosteric modulator
- GABRA5 (gamma-aminobutyric acid type A receptor subunit alpha5): positive allosteric modulator
- GABRB2 (gamma-aminobutyric acid type A receptor subunit beta2): positive allosteric modulator
- GABRD (gamma-aminobutyric acid type A receptor subunit delta): positive allosteric modulator
- GABRQ (gamma-aminobutyric acid type A receptor subunit theta): positive allosteric modulator
- GABRE (gamma-aminobutyric acid type A receptor subunit epsilon): positive allosteric modulator
- GABRG3 (gamma-aminobutyric acid type A receptor subunit gamma3): positive allosteric modulator
- GABRG2 (gamma-aminobutyric acid type A receptor subunit gamma2): positive allosteric modulator
- GABRB1 (gamma-aminobutyric acid type A receptor subunit beta1): positive allosteric modulator
- GABRG1 (gamma-aminobutyric acid type A receptor subunit gamma1): positive allosteric modulator
- GABRP (gamma-aminobutyric acid type A receptor subunit pi): positive allosteric modulator
- GABRA3 (gamma-aminobutyric acid type A receptor subunit alpha3): positive allosteric modulator
- GABRA4 (gamma-aminobutyric acid type A receptor subunit alpha4): positive allosteric modulator
- GABRB3 (gamma-aminobutyric acid type A receptor subunit beta3): positive allosteric modulator

Compound: PINAZEPAM
